# Mitochondrial immune response to SARS CoV 2

Organism: Homo sapiens
Source: Harmonizome dataset WikiPathways Pathways 2024
Set type: pathway
Association: protein-pathway associations from curated pathways
Measurement: association by literature curation

Genes (33):
- REN (renin)
- AGTR2 (angiotensin II receptor type 2)
- NDUFB9 (NADH:ubiquinone oxidoreductase subunit B9)
- CTSL (cathepsin L)
- IRF7 (interferon regulatory factor 7)
- TRAF6 (TNF receptor associated factor 6)
- MAVS (mitochondrial antiviral signaling protein)
- NDUFAF1 (NADH:ubiquinone oxidoreductase complex assembly factor 1)
- NFKB1 (nuclear factor kappa B subunit 1)
- CGAS (cyclic GMP-AMP synthase)
- ACAD9 (acyl-CoA dehydrogenase family member 9)
- TRAF3 (TNF receptor associated factor 3)
- RIGI (RNA sensor RIG-I)
- TLR7 (toll like receptor 7)
- ACE2 (angiotensin converting enzyme 2)
- TMPRSS2 (transmembrane serine protease 2)
- TLR3 (toll like receptor 3)
- IKBKE (inhibitor of nuclear factor kappa B kinase subunit epsilon)
- PHB2 (prohibitin 2)
- STING1 (stimulator of interferon response cGAMP interactor 1)
- IRF3 (interferon regulatory factor 3)
- NOX1 (NADPH oxidase 1)
- NLRX1 (NLR family member X1)
- BCS1L (BCS1 ubiquinol-cytochrome c reductase complex chaperone)
- AGTR1 (angiotensin II receptor type 1)
- TICAM1 (TIR domain containing adaptor molecule 1)
- TBK1 (TANK binding kinase 1)
- ECSIT (ECSIT signaling integrator)
- TOMM70 (translocase of outer mitochondrial membrane 70)
- NFKB2 (nuclear factor kappa B subunit 2)
- IFIH1 (interferon induced with helicase C domain 1)
- PHB1 (prohibitin 1)
- ACE (angiotensin I converting enzyme)

Link: https://www.wikipathways.org/pathways/WP5038.html
